SNARE complex
Homo sapiens, Enrichr library Jensen COMPARTMENTS

Set type: proteins located in a subcellular compartment
Resource: http://compartments.jensenlab.org/

Genes (46):
- BET1 (Bet1 golgi vesicular membrane trafficking protein)
- BET1L (Bet1 golgi vesicular membrane trafficking protein like)
- BNIP1 (BCL2 interacting protein 1)
- CPLX1 (complexin 1)
- CPLX2 (complexin 2)
- GOSR1 (golgi SNAP receptor complex member 1)
- NAPA (NSF attachment protein alpha)
- NAPB (NSF attachment protein beta)
- NAPG (NSF attachment protein gamma)
- SEC22A (SEC22 homolog A, vesicle trafficking protein)
- SEC22C (SEC22 homolog C, vesicle trafficking protein)
- SNAP23 (synaptosome associated protein 23)
- SNAP25 (synaptosome associated protein 25)
- SNAP29 (synaptosome associated protein 29)
- SNAP47 (synaptosome associated protein 47)
- SNX4 (sorting nexin 4)
- STX10 (syntaxin 10)
- STX11 (syntaxin 11)
- STX12 (syntaxin 12)
- STX16 (syntaxin 16)
- STX17 (syntaxin 17)
- STX18 (syntaxin 18)
- STX19 (syntaxin 19)
- STX1A (syntaxin 1A)
- STX1B (syntaxin 1B)
- STX2 (syntaxin 2)
- STX3 (syntaxin 3)
- STX4 (syntaxin 4)
- STX5 (syntaxin 5)
- STX6 (syntaxin 6)
- STX7 (syntaxin 7)
- STX8 (syntaxin 8)
- STXBP5 (syntaxin binding protein 5)
- STXBP5L (syntaxin binding protein 5L)
- SYT1 (synaptotagmin 1)
- TSNARE1 (t-SNARE domain containing 1)
- VAMP1 (vesicle associated membrane protein 1)
- VAMP2 (vesicle associated membrane protein 2)
- VAMP3 (vesicle associated membrane protein 3)
- VAMP4 (vesicle associated membrane protein 4)
- VAMP5 (vesicle associated membrane protein 5)
- VAMP7 (vesicle associated membrane protein 7)
- VAMP8 (vesicle associated membrane protein 8)
- VTI1A (vesicle transport through interaction with t-SNAREs 1A)
- VTI1B (vesicle transport through interaction with t-SNAREs 1B)
- YKT6 (YKT6 vesicular SNARE protein)
